atrial heart septal defect 8
Mus musculus, Alliance of Genome Resources disease annotations

An atrial heart septal defect that has material basis in heterozygous mutation in the CITED2 gene on chromosome 6q23.3.

Identifier: DOID:0110113
Synonyms: ASD8; atrial septal defect 8
Parent terms: is a autosomal dominant disease; is a atrial heart septal defect
Evidence codes: IEA electronic annotation

Associated genes (1):
- Cited2 (Cbp/p300-interacting transactivator, with Glu/Asp-rich carboxy-terminal domain, 2): implicated via orthology, IEA based on CITED2 (Hsa)
